hsa-miR-3681-5p
Homo sapiens, DIANA-TarBase v9

Targets supported by PAR-CLIP (6):
APOB CALY PANX1 PCYT1A TLR4 WBP2
